synapse assembly
Bos taurus, Gene Ontology annotations

The aggregation, arrangement and bonding together of a set of components to form a synapse. This process ends when the synapse is mature (functional).

Identifier: GO:0007416
Synonyms: synapse biogenesis; synaptogenesis
Parent terms: is a cell junction assembly; is a synapse organization; part of nervous system development
Child terms with annotated genes: synaptic assembly at neuromuscular junction (3); synapse assembly involved in innervation (1); presynapse assembly (7); postsynapse assembly (12); excitatory synapse assembly (13); inhibitory synapse assembly (18)
Aspect: biological process
Evidence codes: IBA biological aspect of ancestor; IEA electronic annotation; ISS sequence or structural similarity

Genes annotated directly (6):
- ADGRL3 (adhesion G protein-coupled receptor L3): involved in, ISS
- DBNL (drebrin like): involved in, ISS
- GPM6A (glycoprotein M6A): involved in, ISS
- PLXND1 (plexin D1): involved in, IBA; IEA
- SDK2 (sidekick cell adhesion molecule 2): involved in, IBA; IEA
- ZDHHC2 (zinc finger DHHC-type palmitoyltransferase 2): involved in, IBA; IEA

Genes annotated directly: involved in, IBA (10):
- PLXNA1 (plexin A1)
- PLXNB3 (plexin B3)
- CDH1 (cadherin 1)
- PLXNB1 (plexin B1)
- PLXNA3 (plexin A3)
- CDH2 (cadherin 2)
- ADGRF1 (adhesion G protein-coupled receptor F1)
- DSC1 (desmocollin 1)
- SDK1 (sidekick cell adhesion molecule 1)
- KIRREL3 (kirre like nephrin family adhesion molecule 3)

Genes annotated directly: involved in, IEA (7):
- DAG1 (dystroglycan 1)
- FLRT3 (fibronectin leucine rich transmembrane protein 3)
- LOC100300059 (neuroligin 4 X-linked)
- NLGN1 (neuroligin 1)
- NLGN2 (neuroligin 2)
- NLGN3 (neuroligin 3)
- SLITRK1 (SLIT and NTRK like family member 1)

Further genes annotated to more specific terms (34):
ADGRL2, C1QL2, C1QL3, CLSTN2, CLSTN3, CNTN5, CRK, CRKL, CSMD2, DVL1, EFHC2, FBXO45, GABRA1, GABRA2, GABRA3, GABRA4, GABRA5, GABRA6, GABRB2, GABRG1, GABRG2, GRID2, HAPLN4, LGI2, LRP4,
NPAS4, NRXN1, NTNG2, PCLO, PLXNB2, PTPRD, RELN, SRGAP2, ZDHHC12
